# Elevated expression in Apical squamous epithelial cells (cell type group) (part 1 of 2)

Organism: Homo sapiens
Source: Human Protein Atlas

Genes (1168):
- A2ML1: (group enriched, 4253.0 nCPM)
- ABHD12: (cell type enhanced, 496.0 nCPM)
- ABHD17C: (cell type enhanced, 337.9 nCPM)
- ABHD5: (cell type enhanced, 763.3 nCPM)
- ABLIM1: (cell type enhanced, 2696.5 nCPM)
- ABLIM3: (cell type enhanced, 827.2 nCPM)
- ABRACL: (cell type enhanced, 500.1 nCPM)
- ABTB3: (cell type enhanced, 585.5 nCPM)
- ACAA1: (cell type enhanced, 449.5 nCPM)
- ACADM: (cell type enhanced, 740.0 nCPM)
- ACADVL: (cell type enhanced, 784.3 nCPM)
- ACER1: (cell type enhanced, 75.8 nCPM)
- ACOX1 (acyl-CoA oxidase 1): (cell type enhanced, 493.6 nCPM)
- ACOX3: (cell type enhanced, 154.4 nCPM)
- ACP5: (cell type enhanced, 181.9 nCPM)
- ACP7: (group enriched, 18.6 nCPM)
- ACTG1: (cell type enhanced, 15148.8 nCPM)
- ADAMTSL4: (cell type enhanced, 199.2 nCPM)
- ADGRF1 (adhesion G protein-coupled receptor F1): (cell type enhanced, 614.2 nCPM)
- ADGRF4 (adhesion G protein-coupled receptor F4): (cell type enhanced, 92.3 nCPM)
- ADH7: (cell type enhanced, 168.9 nCPM)
- ADIPOR1: (cell type enhanced, 895.3 nCPM)
- ADIRF: (cell type enhanced, 7376.6 nCPM)
- ADM: (group enriched, 1276.5 nCPM)
- ADM5: (cell type enhanced, 16.5 nCPM)
- ADPRS: (cell type enhanced, 132.1 nCPM)
- AFDN: (cell type enhanced, 1778.4 nCPM)
- AFG2B (AAA ATPase AFG2B): (cell type enhanced, 86.0 nCPM)
- AGA: (cell type enhanced, 151.3 nCPM)
- AGFG2: (cell type enhanced, 195.8 nCPM)
- AGPAT2: (cell type enhanced, 1017.3 nCPM)
- AHNAK: (cell type enhanced, 2909.8 nCPM)
- AHNAK2: (cell type enhanced, 425.7 nCPM)
- AIF1L: (cell type enriched, 2987.9 nCPM)
- AIFM2: (cell type enhanced, 170.5 nCPM)
- AKIP1: (cell type enhanced, 104.8 nCPM)
- AKIRIN2: (cell type enhanced, 530.7 nCPM)
- ALDH3A1: (cell type enhanced, 1402.6 nCPM)
- ALDH3B1: (cell type enhanced, 123.0 nCPM)
- ALDH3B2: (group enriched, 372.7 nCPM)
- ALDH9A1: (cell type enhanced, 786.4 nCPM)
- ALOX12: (group enriched, 321.2 nCPM)
- ALOX15B: (cell type enhanced, 70.6 nCPM)
- ALS2CL: (cell type enhanced, 409.1 nCPM)
- ANGPTL4: (cell type enhanced, 999.9 nCPM)
- ANKRD22: (cell type enhanced, 296.6 nCPM)
- ANKRD35: (cell type enhanced, 113.4 nCPM)
- ANKRD37 (ankyrin repeat domain 37): (group enriched, 4834.8 nCPM)
- ANKRD62: (cell type enhanced, 22.8 nCPM)
- ANO8: (cell type enhanced, 46.5 nCPM)
- ANXA1 (annexin A1): (cell type enriched, 89658.7 nCPM)
- ANXA11: (cell type enhanced, 2349.5 nCPM)
- ANXA2: (cell type enhanced, 13656.2 nCPM)
- ANXA3: (cell type enhanced, 750.9 nCPM)
- ANXA9: (cell type enriched, 392.9 nCPM)
- AP1M2: (cell type enhanced, 195.5 nCPM)
- AP2S1: (cell type enhanced, 1223.8 nCPM)
- AP3S1: (cell type enhanced, 514.1 nCPM)
- APH1A: (cell type enhanced, 374.1 nCPM)
- AQP3: (cell type enhanced, 4827.1 nCPM)
- ARF1: (cell type enhanced, 1289.1 nCPM)
- ARF4: (cell type enhanced, 1191.5 nCPM)
- ARF6: (cell type enriched, 2405.6 nCPM)
- ARHGAP40: (cell type enhanced, 116.2 nCPM)
- ARHGEF10L (Rho guanine nucleotide exchange factor 10 like): (cell type enhanced, 434.4 nCPM)
- ARHGEF4 (Rho guanine nucleotide exchange factor 4): (cell type enhanced, 247.6 nCPM)
- ARK2N: (cell type enhanced, 777.4 nCPM)
- ARL1: (cell type enhanced, 325.6 nCPM)
- ARL2BP: (group enriched, 216.1 nCPM)
- ARL4D: (cell type enhanced, 321.5 nCPM)
- ARL8B: (cell type enhanced, 607.1 nCPM)
- ARLN: (cell type enriched, 17730.7 nCPM)
- ARPC2: (cell type enhanced, 3043.0 nCPM)
- ARPC3: (cell type enhanced, 692.8 nCPM)
- ARPC5L: (cell type enhanced, 792.4 nCPM)
- ARSH: (cell type enhanced, 5.6 nCPM)
- ASCC2: (cell type enhanced, 659.7 nCPM)
- ASPG: (cell type enriched, 1153.4 nCPM)
- ATG4A: (cell type enhanced, 71.7 nCPM)
- ATG5: (cell type enhanced, 655.3 nCPM)
- ATG9B: (group enriched, 312.4 nCPM)
- ATOSB: (cell type enhanced, 150.8 nCPM)
- ATP11B: (group enriched, 689.2 nCPM)
- ATP13A4: (cell type enhanced, 355.2 nCPM)
- ATP1B1 (ATPase Na+/K+ transporting subunit beta 1): (cell type enhanced, 2471.3 nCPM)
- ATP6AP1: (cell type enhanced, 334.3 nCPM)
- ATP6V0E1: (cell type enhanced, 1872.9 nCPM)
- ATP6V1D: (cell type enriched, 1788.1 nCPM)
- ATP6V1E1: (cell type enhanced, 595.4 nCPM)
- ATP6V1F: (cell type enhanced, 1063.2 nCPM)
- ATP6V1G1: (cell type enhanced, 2351.5 nCPM)
- B3GNT3: (cell type enhanced, 217.0 nCPM)
- B3GNT5 (UDP-GlcNAc:betaGal beta-1,3-N-acetylglucosaminyltransferase 5): (cell type enhanced, 652.4 nCPM)
- B3GNT8: (cell type enriched, 659.0 nCPM)
- BAD: (cell type enhanced, 357.1 nCPM)
- BAIAP2: (cell type enhanced, 653.9 nCPM)
- BAIAP2L2: (cell type enhanced, 304.0 nCPM)
- BARX2: (cell type enhanced, 362.6 nCPM)
- BBLN: (cell type enhanced, 947.6 nCPM)
- BCKDHA: (cell type enhanced, 12.2 nCPM)
- BCL10 (BCL10 immune signaling adaptor): (cell type enhanced, 405.7 nCPM)
- BDKRB1: (cell type enhanced, 94.3 nCPM)
- BDKRB2: (cell type enhanced, 1.6 nCPM)
- BEX4: (cell type enhanced, 610.6 nCPM)
- BHLHE40: (cell type enhanced, 1200.9 nCPM)
- BICDL2: (cell type enriched, 1246.7 nCPM)
- BIK: (cell type enhanced, 299.2 nCPM)
- BLNK: (cell type enhanced, 670.8 nCPM)
- BLOC1S1 (biogenesis of lysosomal organelles complex 1 subunit 1): (cell type enhanced, 639.0 nCPM)
- BLOC1S4: (cell type enhanced, 112.7 nCPM)
- BLVRA: (cell type enhanced, 375.6 nCPM)
- BLVRB: (cell type enhanced, 3709.2 nCPM)
- BLZF1: (cell type enhanced, 314.0 nCPM)
- BMAL2 (basic helix-loop-helix ARNT like 2): (cell type enhanced, 717.0 nCPM)
- BNIP3: (cell type enhanced, 1326.3 nCPM)
- BNIP3L: (cell type enhanced, 915.9 nCPM)
- BNIPL: (group enriched, 1259.0 nCPM)
- BRK1: (cell type enhanced, 1839.9 nCPM)
- BROX: (cell type enhanced, 223.5 nCPM)
- BSPRY (B-box and SPRY domain containing): (cell type enhanced, 260.1 nCPM)
- BTF3: (cell type enhanced, 3272.4 nCPM)
- BUD31: (cell type enhanced, 511.8 nCPM)
- C12orf56: (cell type enhanced, 109.2 nCPM)
- C15orf62: (cell type enriched, 283.3 nCPM)
- C17orf114: (cell type enhanced, 24.4 nCPM)
- C19orf33: (cell type enhanced, 2363.4 nCPM)
- C1orf116: (cell type enhanced, 748.6 nCPM)
- C1orf210: (cell type enhanced, 160.2 nCPM)
- C3orf80: (cell type enhanced, 46.1 nCPM)
- C6orf132: (cell type enriched, 2336.8 nCPM)
- C8orf76: (cell type enhanced, 85.8 nCPM)
- CALM1: (cell type enhanced, 6884.7 nCPM)
- CALML3: (group enriched, 4924.1 nCPM)
- CALML5: (cell type enhanced, 921.1 nCPM)
- CAMSAP3 (calmodulin regulated spectrin associated protein family member 3): (cell type enhanced, 125.6 nCPM)
- CANT1: (cell type enhanced, 277.0 nCPM)
- CAPG: (cell type enhanced, 718.6 nCPM)
- CAPN1: (cell type enhanced, 893.0 nCPM)
- CAPN14 (calpain 14): (cell type enriched, 2577.3 nCPM)
- CAPN2: (cell type enhanced, 740.8 nCPM)
- CAPN5: (cell type enhanced, 243.7 nCPM)
- CAPNS1: (cell type enhanced, 705.2 nCPM)
- CARD14: (cell type enhanced, 91.6 nCPM)
- CARHSP1: (group enriched, 4461.7 nCPM)
- CASP4: (cell type enhanced, 510.1 nCPM)
- CAST: (cell type enhanced, 3885.9 nCPM)
- CASTOR1: (cell type enhanced, 88.0 nCPM)
- CBLC: (cell type enhanced, 157.6 nCPM)
- CBR3: (cell type enhanced, 285.6 nCPM)
- CCDC12: (cell type enhanced, 480.7 nCPM)
- CCDC120: (cell type enhanced, 114.9 nCPM)
- CCDC124: (cell type enhanced, 298.9 nCPM)
- CCDC127: (cell type enhanced, 93.7 nCPM)
- CCDC90B: (cell type enhanced, 266.2 nCPM)
- CCDC9B: (cell type enhanced, 52.0 nCPM)
- CCL20: (cell type enhanced, 721.8 nCPM)
- CCNDBP1: (cell type enhanced, 535.5 nCPM)
- CCNG2: (cell type enriched, 1325.9 nCPM)
- CCNI: (cell type enhanced, 2300.2 nCPM)
- CD164L2: (cell type enhanced, 55.2 nCPM)
- CD24: (cell type enhanced, 14637.2 nCPM)
- CD46: (cell type enhanced, 974.8 nCPM)
- CD68: (cell type enhanced, 68.8 nCPM)
- CD9 (CD9 molecule): (cell type enhanced, 6751.8 nCPM)
- CDA: (cell type enhanced, 1689.0 nCPM)
- CDC42EP1: (cell type enhanced, 379.4 nCPM)
- CDC42SE1: (cell type enhanced, 585.5 nCPM)
- CDC50B: (cell type enhanced, 124.2 nCPM)
- CDCP1: (cell type enhanced, 310.2 nCPM)
- CDK5R1: (cell type enhanced, 27.0 nCPM)
- CDK7: (group enriched, 142.4 nCPM)
- CDKN2B: (cell type enhanced, 558.1 nCPM)
- CDS1: (cell type enhanced, 372.4 nCPM)
- CEACAM1: (cell type enhanced, 1270.5 nCPM)
- CEACAM16: (cell type enhanced, 5.0 nCPM)
- CEACAM5: (group enriched, 143.5 nCPM)
- CEACAM6: (group enriched, 2065.5 nCPM)
- CEACAM7: (group enriched, 98.7 nCPM)
- CEMIP: (cell type enhanced, 257.4 nCPM)
- CERS3: (group enriched, 819.2 nCPM)
- CERS4: (cell type enhanced, 283.2 nCPM)
- CFAP20DC: (cell type enhanced, 523.8 nCPM)
- CHAC1: (group enriched, 68.9 nCPM)
- CHMP1A: (cell type enhanced, 271.3 nCPM)
- CHMP2A: (cell type enhanced, 1198.5 nCPM)
- CHMP2B: (cell type enhanced, 648.9 nCPM)
- CHMP3: (cell type enhanced, 443.5 nCPM)
- CHMP4B: (cell type enhanced, 776.2 nCPM)
- CHMP4C: (cell type enhanced, 308.8 nCPM)
- CHMP5 (charged multivesicular body protein 5): (cell type enhanced, 1078.0 nCPM)
- CHP1: (cell type enhanced, 923.3 nCPM)
- CIAO2B: (cell type enhanced, 1046.3 nCPM)
- CIMAP2: (cell type enriched, 246.6 nCPM)
- CIST1: (cell type enhanced, 109.9 nCPM)
- CLCA2: (cell type enhanced, 411.2 nCPM)
- CLCA4: (cell type enriched, 5466.2 nCPM)
- CLDN17: (cell type enriched, 95.1 nCPM)
- CLDN4: (cell type enhanced, 5918.8 nCPM)
- CLDN7: (cell type enhanced, 61.9 nCPM)
- CLDND1: (cell type enhanced, 693.2 nCPM)
- CLIC3: (group enriched, 8954.1 nCPM)
- CLIP1 (CAP-Gly domain containing linker protein 1): (cell type enhanced, 1160.0 nCPM)
- CLK3: (cell type enhanced, 171.6 nCPM)
- CLTB: (cell type enhanced, 4480.3 nCPM)
- CMAS: (group enriched, 887.0 nCPM)
- CMPK1: (cell type enhanced, 830.7 nCPM)
- CNEP1R1: (cell type enhanced, 72.5 nCPM)
- CNFN (cornifelin): (cell type enriched, 99030.0 nCPM)
- CNGA1: (group enriched, 336.9 nCPM)
- CNKSR1: (cell type enhanced, 106.2 nCPM)
- CNN3: (cell type enhanced, 1917.6 nCPM)
- CNPPD1: (cell type enhanced, 206.1 nCPM)
- COA3 (cytochrome c oxidase assembly factor 3): (cell type enhanced, 567.6 nCPM)
- COMMD5: (cell type enhanced, 144.4 nCPM)
- COMTD1: (cell type enhanced, 615.0 nCPM)
- COPE: (cell type enhanced, 1002.6 nCPM)
- COPZ1: (cell type enhanced, 545.2 nCPM)
- CORO1B: (cell type enhanced, 395.2 nCPM)
- COX5A: (cell type enhanced, 2058.2 nCPM)
- COX6B1 (cytochrome c oxidase subunit 6B1): (cell type enhanced, 3024.0 nCPM)
- COX7B: (cell type enhanced, 2135.9 nCPM)
- COXFA4L2: (cell type enriched, 6356.2 nCPM)
- COXFA4L3: (cell type enhanced, 5880.7 nCPM)
- CPA4: (group enriched, 295.1 nCPM)
- CPNE3: (cell type enhanced, 1101.9 nCPM)
- CPTP: (cell type enhanced, 272.7 nCPM)
- CRABP2: (group enriched, 1358.3 nCPM)
- CRB3: (cell type enhanced, 692.1 nCPM)
- CRCT1: (cell type enriched, 83038.2 nCPM)
- CRIP2: (cell type enhanced, 803.2 nCPM)
- CRISP3: (cell type enhanced, 4516.2 nCPM)
- CRNN: (cell type enriched, 52543.0 nCPM)
- CRYAB (crystallin alpha B): (cell type enhanced, 2670.2 nCPM)
- CRYBG1: (cell type enhanced, 2189.7 nCPM)
- CRYBG2: (group enriched, 455.7 nCPM)
- CSK: (cell type enhanced, 201.3 nCPM)
- CST6 (cystatin E/M): (cell type enriched, 1345.6 nCPM)
- CSTA: (group enriched, 161499.9 nCPM)
- CSTB: (cell type enriched, 413411.1 nCPM)
- CSTF2: (cell type enhanced, 207.3 nCPM)
- CTNNBIP1: (group enriched, 3781.6 nCPM)
- CTSV: (cell type enhanced, 614.8 nCPM)
- CTTNBP2NL: (cell type enhanced, 376.9 nCPM)
- CWH43: (cell type enhanced, 113.3 nCPM)
- CXCL17: (cell type enhanced, 2922.2 nCPM)
- CYB561: (cell type enhanced, 175.7 nCPM)
- CYP2C18: (cell type enhanced, 11.1 nCPM)
- CYP2J2: (cell type enhanced, 161.4 nCPM)
- CYP4F22: (cell type enhanced, 112.0 nCPM)
- CYSRT1: (cell type enriched, 18747.8 nCPM)
- CYTH2: (cell type enhanced, 324.1 nCPM)
- DAPP1: (cell type enhanced, 798.2 nCPM)
- DBI: (cell type enhanced, 4467.2 nCPM)
- DBNDD1: (cell type enhanced, 69.3 nCPM)
- DBNL: (cell type enhanced, 950.6 nCPM)
- DCAF12 (DDB1 and CUL4 associated factor 12): (cell type enhanced, 267.3 nCPM)
- DCTN2: (cell type enhanced, 522.6 nCPM)
- DCTN5: (cell type enhanced, 131.3 nCPM)
- DDA1: (cell type enhanced, 245.7 nCPM)
- DDIT4 (DNA damage inducible transcript 4): (cell type enhanced, 4026.6 nCPM)
- DEAF1 (DEAF1 transcription factor): (cell type enhanced, 342.2 nCPM)
- DEF8: (cell type enhanced, 200.0 nCPM)
- DEFB4A: (group enriched, 146.8 nCPM)
- DEFB4B: (cell type enhanced, 8.5 nCPM)
- DEGS2: (cell type enhanced, 508.1 nCPM)
- DENND10: (cell type enhanced, 181.0 nCPM)
- DENND2C: (cell type enhanced, 1927.8 nCPM)
- DENND2D: (cell type enhanced, 219.8 nCPM)
- DESI1: (cell type enhanced, 584.8 nCPM)
- DGAT2: (group enriched, 187.1 nCPM)
- DGKA: (cell type enhanced, 200.1 nCPM)
- DHRS1: (cell type enhanced, 19.5 nCPM)
- DHRS9: (cell type enhanced, 427.1 nCPM)
- DHX32: (cell type enhanced, 280.2 nCPM)
- DIO2: (group enriched, 2054.0 nCPM)
- DKK4 (dickkopf Wnt signaling pathway inhibitor 4): (group enriched, 36.7 nCPM)
- DMKN (dermokine): (group enriched, 1448.4 nCPM)
- DNAJA2: (cell type enhanced, 312.2 nCPM)
- DNAJB1: (cell type enhanced, 2850.7 nCPM)
- DNAJC5: (cell type enhanced, 320.5 nCPM)
- DOCK9: (cell type enhanced, 1287.0 nCPM)
- DOK4: (cell type enhanced, 97.3 nCPM)
- DPH3: (cell type enhanced, 180.0 nCPM)
- DPY30: (cell type enhanced, 465.2 nCPM)
- DRC10: (cell type enhanced, 88.5 nCPM)
- DSC2: (cell type enhanced, 2014.7 nCPM)
- DSG3: (group enriched, 4223.7 nCPM)
- DSP: (cell type enhanced, 3342.1 nCPM)
- DUOX1: (cell type enhanced, 454.2 nCPM)
- DUOXA1: (cell type enhanced, 387.6 nCPM)
- DUSP1: (cell type enhanced, 3856.7 nCPM)
- DUSP11: (cell type enhanced, 217.9 nCPM)
- DUSP22: (cell type enhanced, 284.9 nCPM)
- DUSP3: (cell type enhanced, 200.2 nCPM)
- DUSP5: (cell type enhanced, 652.9 nCPM)
- DVL1: (cell type enhanced, 91.7 nCPM)
- DYNAP: (group enriched, 341.2 nCPM)
- DYNLL1: (cell type enhanced, 9920.4 nCPM)
- DYNLT1 (dynein light chain Tctex-type 1): (cell type enhanced, 1750.9 nCPM)
- DYNLT3: (group enriched, 999.5 nCPM)
- ECM1: (cell type enriched, 29206.8 nCPM)
- EDF1: (cell type enhanced, 2970.1 nCPM)
- EDN2: (cell type enhanced, 376.7 nCPM)
- EFCAB14: (cell type enhanced, 501.3 nCPM)
- EFNA3: (cell type enhanced, 132.9 nCPM)
- EGLN3: (cell type enhanced, 576.3 nCPM)
- EHD3: (cell type enhanced, 331.5 nCPM)
- EHF: (cell type enhanced, 3809.7 nCPM)
- EIF1: (cell type enhanced, 15381.7 nCPM)
- EIF2B4: (group enriched, 110.9 nCPM)
- EIF3H: (cell type enhanced, 1458.8 nCPM)
- EIF4A2: (cell type enhanced, 1755.3 nCPM)
- EIF4EBP1: (cell type enhanced, 504.0 nCPM)
- EIF4EBP2: (cell type enhanced, 422.3 nCPM)
- EIF4G2: (cell type enhanced, 1473.0 nCPM)
- EIF6: (cell type enhanced, 314.0 nCPM)
- ELF3: (cell type enhanced, 4004.9 nCPM)
- ELMO2: (cell type enhanced, 99.8 nCPM)
- ELOC: (cell type enhanced, 992.3 nCPM)
- ELOVL1: (cell type enhanced, 589.3 nCPM)
- ELOVL4: (group enriched, 188.4 nCPM)
- EMC3 (ER membrane protein complex subunit 3): (cell type enhanced, 548.8 nCPM)
- EMC4: (cell type enhanced, 543.6 nCPM)
- EML3 (EMAP like 3): (group enriched, 767.1 nCPM)
- EMP1: (cell type enriched, 30858.3 nCPM)
- ENDOU: (cell type enriched, 511.8 nCPM)
- ENSA: (cell type enhanced, 1268.4 nCPM)
- ENSG00000251537: (cell type enhanced, 11.7 nCPM)
- ENSG00000258691: (cell type enhanced, 21.4 nCPM)
- ENSG00000267881: (group enriched, 59.7 nCPM)
- ENSG00000284969: (cell type enhanced, 9.7 nCPM)
- ENSG00000286022: (group enriched, 26.2 nCPM)
- ENSG00000289724: (cell type enhanced, 5.4 nCPM)
- EPGN: (cell type enhanced, 305.8 nCPM)
- EPHA2: (cell type enhanced, 1038.5 nCPM)
- EPHB3: (cell type enhanced, 136.7 nCPM)
- EPHX3: (group enriched, 607.4 nCPM)
- EPN3: (cell type enhanced, 132.4 nCPM)
- EPS8L1: (group enriched, 1809.3 nCPM)
- EPS8L2: (cell type enriched, 1188.6 nCPM)
- ERBB2: (cell type enhanced, 241.3 nCPM)
- ERBB3: (cell type enhanced, 275.6 nCPM)
- EREG: (cell type enhanced, 833.0 nCPM)
- ERG28: (cell type enhanced, 312.6 nCPM)
- ERO1A (endoplasmic reticulum oxidoreductase 1 alpha): (cell type enriched, 10958.0 nCPM)
- ESPL1: (cell type enriched, 161.8 nCPM)
- ESRP1: (cell type enhanced, 639.3 nCPM)
- ESRP2: (cell type enhanced, 142.2 nCPM)
- ETHE1: (cell type enhanced, 1127.8 nCPM)
- EVPL: (group enriched, 1222.7 nCPM)
- F11R: (cell type enhanced, 314.2 nCPM)
- FABP5: (group enriched, 4150.4 nCPM)
- FAM110C: (cell type enhanced, 261.8 nCPM)
- FAM135A: (cell type enhanced, 770.5 nCPM)
- FAM162A: (cell type enhanced, 1354.6 nCPM)
- FAM219B: (cell type enhanced, 225.0 nCPM)
- FAM25A (family with sequence similarity 25 member A): (cell type enriched, 1430.7 nCPM)
- FAM32A: (cell type enhanced, 257.7 nCPM)
- FAM3B: (cell type enhanced, 809.1 nCPM)
- FAM3D: (cell type enriched, 4926.0 nCPM)
- FBXL16: (cell type enhanced, 27.8 nCPM)
- FCHO2: (cell type enhanced, 767.1 nCPM)
- FERMT1: (cell type enhanced, 248.4 nCPM)
- FETUB: (group enriched, 70.4 nCPM)
- FGF22: (cell type enhanced, 7.3 nCPM)
- FGFBP1 (fibroblast growth factor binding protein 1): (cell type enhanced, 998.2 nCPM)
- FKBP1A: (cell type enhanced, 37.0 nCPM)
- FKBP1C: (cell type enhanced, 2.1 nCPM)
- FKBP8: (cell type enhanced, 999.7 nCPM)
- FLG: (cell type enriched, 1977.9 nCPM)
- FMO2: (cell type enriched, 1175.5 nCPM)
- FNDC4: (group enriched, 416.9 nCPM)
- FOSL1: (cell type enhanced, 713.2 nCPM)
- FOXE1: (cell type enhanced, 12.6 nCPM)
- FOXI2: (cell type enhanced, 5.8 nCPM)
- FRMD6: (cell type enhanced, 568.9 nCPM)
- FRMD8: (cell type enhanced, 151.6 nCPM)
- FRRS1: (cell type enhanced, 101.1 nCPM)
- FTH1: (cell type enhanced, 70832.9 nCPM)
- FUT2 (fucosyltransferase 2 (H blood group)): (cell type enhanced, 191.6 nCPM)
- FUT3: (cell type enriched, 1028.8 nCPM)
- FUT6: (cell type enhanced, 517.5 nCPM)
- FXYD5: (cell type enhanced, 1086.9 nCPM)
- FZD10: (cell type enhanced, 65.9 nCPM)
- GABARAPL2: (cell type enhanced, 1141.6 nCPM)
- GABRP (gamma-aminobutyric acid type A receptor subunit pi): (cell type enhanced, 399.0 nCPM)
- GALE: (cell type enhanced, 653.0 nCPM)
- GALNT1: (cell type enhanced, 645.6 nCPM)
- GALNT14: (cell type enhanced, 337.0 nCPM)
- GAPDH: (cell type enhanced, 15050.4 nCPM)
- GBA1: (cell type enhanced, 18.0 nCPM)
- GBP6: (group enriched, 1159.1 nCPM)
- GCAT: (cell type enhanced, 151.3 nCPM)
- GCHFR: (cell type enhanced, 1796.0 nCPM)
- GCNT3: (cell type enhanced, 146.9 nCPM)
- GDPD3: (group enriched, 799.7 nCPM)
- GFOD2: (cell type enhanced, 429.7 nCPM)
- GGCT: (cell type enhanced, 348.6 nCPM)
- GGT6: (cell type enhanced, 328.8 nCPM)
- GID8: (cell type enriched, 1003.3 nCPM)
- GIPC1: (cell type enhanced, 1928.8 nCPM)
- GJB2: (group enriched, 5411.8 nCPM)
- GJB3: (group enriched, 246.4 nCPM)
- GJB4: (group enriched, 31.6 nCPM)
- GJB5: (group enriched, 421.8 nCPM)
- GJB6: (cell type enriched, 1619.9 nCPM)
- GLTP (glycolipid transfer protein): (group enriched, 3041.5 nCPM)
- GMPPB: (cell type enhanced, 143.2 nCPM)
- GNA15: (cell type enriched, 1211.3 nCPM)
- GNAI3: (cell type enhanced, 759.6 nCPM)
- GNB2: (cell type enhanced, 1493.9 nCPM)
- GNG12: (cell type enhanced, 641.3 nCPM)
- GNL3: (cell type enhanced, 382.8 nCPM)
- GOLGA6L9: (cell type enhanced, 6.9 nCPM)
- GOLPH3L: (cell type enhanced, 365.3 nCPM)
- GPR157: (cell type enhanced, 220.2 nCPM)
- GPR15LG: (cell type enhanced, 626.7 nCPM)
- GPR78: (group enriched, 186.5 nCPM)
- GPR87: (group enriched, 295.7 nCPM)
- GPT2: (cell type enriched, 761.9 nCPM)
- GPX3: (cell type enhanced, 1926.7 nCPM)
- GRB7: (cell type enhanced, 384.1 nCPM)
- GRHL1: (cell type enhanced, 1073.6 nCPM)
- GRHL3: (group enriched, 537.9 nCPM)
- GRN: (cell type enhanced, 1739.0 nCPM)
- GRPEL1 (GrpE like 1, mitochondrial): (cell type enhanced, 279.4 nCPM)
- GRPEL2 (GrpE like 2, mitochondrial): (cell type enriched, 1369.8 nCPM)
- GSDMA: (cell type enhanced, 18.7 nCPM)
- GSDMC: (group enriched, 5.3 nCPM)
- GSKIP: (cell type enhanced, 336.0 nCPM)
- GSTP1: (cell type enhanced, 10889.7 nCPM)
- GTF3C1: (cell type enhanced, 238.5 nCPM)
- GUK1: (cell type enhanced, 2579.8 nCPM)
- GYS2: (cell type enhanced, 3.1 nCPM)
- H1-0: (cell type enriched, 2145.2 nCPM)
- H2AJ: (cell type enhanced, 3319.8 nCPM)
- H2BC4 (H2B clustered histone 4): (cell type enhanced, 306.3 nCPM)
- H2BC8: (cell type enhanced, 53.4 nCPM)
- H3-3B (H3.3 histone B): (cell type enhanced, 11340.1 nCPM)
- H3C6: (cell type enhanced, 21.1 nCPM)
- HBEGF (heparin binding EGF like growth factor): (cell type enhanced, 537.5 nCPM)
- HCAR2: (group enriched, 441.5 nCPM)
- HCAR3: (cell type enhanced, 174.2 nCPM)
- HEBP2: (cell type enhanced, 2706.6 nCPM)
- HECTD1: (cell type enhanced, 1215.4 nCPM)
- HELZ2: (cell type enhanced, 76.7 nCPM)
- HEPHL1: (cell type enhanced, 161.6 nCPM)
- HERC6: (cell type enhanced, 93.8 nCPM)
- HILPDA: (cell type enhanced, 6.2 nCPM)
- HK2: (cell type enhanced, 285.6 nCPM)
- HM13: (cell type enhanced, 1457.2 nCPM)
- HMGA1: (cell type enhanced, 2097.9 nCPM)
- HMOX1 (heme oxygenase 1): (cell type enhanced, 492.0 nCPM)
- HOMEZ: (group enriched, 118.2 nCPM)
- HOPX: (cell type enriched, 29333.9 nCPM)
- HOXB1: (cell type enhanced, 3.8 nCPM)
- HPGD: (cell type enhanced, 2508.6 nCPM)
- HPSE: (cell type enhanced, 314.7 nCPM)
- HR (HR lysine demethylase and nuclear receptor corepressor): (cell type enhanced, 50.4 nCPM)
- HS3ST1: (cell type enhanced, 507.6 nCPM)
- HSBP1: (cell type enhanced, 1104.8 nCPM)
- HSBP1L1: (cell type enriched, 742.5 nCPM)
- HSPB1 (heat shock protein family B (small) member 1): (cell type enhanced, 36565.4 nCPM)
- HSPB8: (cell type enhanced, 725.6 nCPM)
- HTR3B: (cell type enhanced, 9.2 nCPM)
- ID1: (cell type enhanced, 3645.3 nCPM)
- IFFO2: (cell type enhanced, 375.6 nCPM)
- IFI27: (cell type enhanced, 1234.6 nCPM)
- IGF2BP3: (cell type enhanced, 143.8 nCPM)
- IGFL1: (group enriched, 675.6 nCPM)
- IKZF2: (cell type enhanced, 563.2 nCPM)
- IL12A (interleukin 12A): (cell type enriched, 65.3 nCPM)
- IL13RA1 (interleukin 13 receptor subunit alpha 1): (cell type enhanced, 542.8 nCPM)
- IL18: (cell type enhanced, 2424.9 nCPM)
- IL1RN: (cell type enriched, 19453.8 nCPM)
- IL20RB: (cell type enhanced, 547.3 nCPM)
- IL22RA1: (group enriched, 116.9 nCPM)
- IL34: (cell type enhanced, 230.1 nCPM)
- IL36A: (cell type enriched, 214.6 nCPM)
- IL36B: (cell type enriched, 54.2 nCPM)
- IL36G: (group enriched, 370.7 nCPM)
- IL36R: (cell type enhanced, 89.6 nCPM)
- IL36RN: (cell type enriched, 326.6 nCPM)
- IL38: (cell type enriched, 2.4 nCPM)
- IMP3: (cell type enhanced, 353.4 nCPM)
- IPPK: (cell type enhanced, 207.9 nCPM)
- IRAK4: (cell type enhanced, 159.8 nCPM)
- ISG20: (cell type enhanced, 725.1 nCPM)
- ITPKC: (cell type enhanced, 1076.2 nCPM)
- ITSN2 (intersectin 2): (cell type enhanced, 1103.0 nCPM)
- IVL: (group enriched, 3166.6 nCPM)
- JMJD7-PLA2G4B: (cell type enhanced, 2.8 nCPM)
- JMJD8: (cell type enhanced, 131.7 nCPM)
- JOSD2: (cell type enhanced, 265.0 nCPM)
- JPT1: (cell type enhanced, 1438.3 nCPM)
- JUNB: (cell type enhanced, 4764.5 nCPM)
- JUP: (cell type enhanced, 2248.1 nCPM)
- KATNBL1: (cell type enhanced, 1325.5 nCPM)
- KCNG1: (cell type enhanced, 36.0 nCPM)
- KCNK6: (cell type enhanced, 339.2 nCPM)
- KCNK7: (cell type enhanced, 30.4 nCPM)
- KCTD5: (cell type enhanced, 174.7 nCPM)
- KDF1 (keratinocyte differentiation factor 1): (cell type enhanced, 69.4 nCPM)
- KIAA0232: (cell type enhanced, 686.4 nCPM)
- KIF1C: (cell type enhanced, 327.5 nCPM)
- KIFC3: (cell type enhanced, 605.2 nCPM)
- KLC3: (cell type enhanced, 75.7 nCPM)
- KLF3: (cell type enhanced, 977.0 nCPM)
- KLF5: (cell type enhanced, 1306.4 nCPM)
- KLF8: (cell type enhanced, 123.9 nCPM)
- KLK10: (cell type enriched, 2128.8 nCPM)
- KLK11: (cell type enhanced, 2907.0 nCPM)
- KLK12: (cell type enriched, 5676.9 nCPM)
- KLK13: (cell type enriched, 9818.9 nCPM)
- KLK5: (cell type enhanced, 72.4 nCPM)
- KLK6: (group enriched, 1278.5 nCPM)
- KLK7: (group enriched, 1071.4 nCPM)
- KLK8 (kallikrein related peptidase 8): (group enriched, 287.3 nCPM)
- KPRP: (cell type enriched, 75.4 nCPM)
- KRAS: (cell type enhanced, 503.6 nCPM)
- KRCC1: (cell type enhanced, 457.9 nCPM)
- KRT13: (group enriched, 297830.3 nCPM)
- KRT16 (keratin 16): (group enriched, 5443.3 nCPM)
- KRT17: (cell type enhanced, 2167.8 nCPM)
- KRT19: (cell type enhanced, 8716.3 nCPM)
- KRT24: (group enriched, 940.3 nCPM)
- KRT4: (group enriched, 74822.7 nCPM)
- KRT6A (keratin 6A): (group enriched, 41303.6 nCPM)
- KRT6B: (group enriched, 6596.3 nCPM)
- KRT6C: (group enriched, 5611.0 nCPM)
- KRT78: (cell type enriched, 7863.2 nCPM)
- KRT79: (group enriched, 3.6 nCPM)
- KRT80: (cell type enhanced, 341.8 nCPM)
- LAD1: (cell type enhanced, 126.5 nCPM)
- LAMTOR3: (cell type enhanced, 320.5 nCPM)
- LCE3A: (cell type enhanced, 1.3 nCPM)
- LCE3C: (cell type enhanced, 2.0 nCPM)
- LCE3D: (cell type enriched, 1129.6 nCPM)
- LCE3E: (cell type enriched, 267.9 nCPM)
- LCE5A: (group enriched, 4.0 nCPM)
- LCN2: (cell type enhanced, 9320.0 nCPM)
- LDAF1: (cell type enhanced, 52.4 nCPM)
- LGALS3: (cell type enhanced, 3989.9 nCPM)
- LGALS7: (group enriched, 212.3 nCPM)
- LIM2: (cell type enhanced, 1.4 nCPM)
- LIN7B: (cell type enhanced, 103.1 nCPM)
- LINGO1: (cell type enhanced, 382.1 nCPM)
- LIPK: (group enriched, 16.0 nCPM)
- LMO7: (cell type enhanced, 2855.7 nCPM)
- LNX1: (cell type enhanced, 652.3 nCPM)
- LORICRIN (loricrin cornified envelope precursor protein): (cell type enhanced, 3.2 nCPM)
- LPAR5: (cell type enhanced, 89.6 nCPM)
- LPCAT4: (cell type enhanced, 206.9 nCPM)
- LPIN1: (group enriched, 1073.1 nCPM)
- LRP10: (cell type enhanced, 1224.4 nCPM)
- LRRC20: (cell type enhanced, 101.2 nCPM)
- LRRC8A: (cell type enhanced, 349.8 nCPM)
- LRRC8E: (cell type enhanced, 21.5 nCPM)
- LTA4H (leukotriene A4 hydrolase): (cell type enhanced, 312.7 nCPM)
- LTBR: (cell type enhanced, 192.9 nCPM)
- LY6D: (group enriched, 7829.8 nCPM)
- LY6G6C: (group enriched, 3.7 nCPM)
- LY6K: (cell type enhanced, 278.0 nCPM)
- LYNX1-SLURP2: (cell type enriched, 230.2 nCPM)
- LYPD2: (cell type enriched, 18672.2 nCPM)
- LYPD3: (group enriched, 6603.7 nCPM)
- LYPD5: (group enriched, 130.1 nCPM)
- LYPLA1: (cell type enhanced, 886.5 nCPM)
- MAB21L3: (cell type enhanced, 88.9 nCPM)
- MAB21L4: (cell type enriched, 1388.4 nCPM)
- MACO1: (cell type enhanced, 548.3 nCPM)
- MACROH2A1: (cell type enhanced, 1167.7 nCPM)
- MAFF: (cell type enhanced, 771.1 nCPM)
- MAL: (cell type enriched, 40845.9 nCPM)
- MAL2: (cell type enhanced, 2980.8 nCPM)
- MALL: (cell type enhanced, 71.1 nCPM)
- MAP2K1: (cell type enhanced, 779.4 nCPM)
- MAP3K9: (cell type enhanced, 266.7 nCPM)
- MAPK13: (cell type enhanced, 474.9 nCPM)
- MAPK3: (cell type enhanced, 543.4 nCPM)
- MAPK7: (cell type enhanced, 77.4 nCPM)
- MAPKAPK3: (cell type enhanced, 174.8 nCPM)
- MARCHF5: (cell type enhanced, 684.5 nCPM)
- MARCKS: (cell type enhanced, 931.9 nCPM)
